Coffin-Siris syndrome 4
Homo sapiens, Rat Genome Database disease ontology annotations

A Coffin-Siris syndrome that has material basis in an autosomal dominant mutation of the SMARCA4 gene on chromosome 19p13.2.

Identifier: DOID:0070046
Synonyms: autosomal dominant mental retardation 16; CSS4; INTELLECTUAL DISABILITY, AUTOSOMAL DOMINANT 16; MRD16
Parent terms: is a Coffin-Siris syndrome
Evidence codes: IAGP association of genotype and phenotype

Genes annotated directly (1):
- SMARCA4 (SWI/SNF related BAF chromatin remodeling complex subunit ATPase 4): IAGP from ClinVar; IAGP from OMIM; IAGP from ClinVar PMID:17576681; 11 more
